GOBP_REGULATION_OF_G_PROTEIN_COUPLED_RECEPTOR_SIGNALING_PATHWAY
Mus musculus, MSigDB 2026.2.Mm, GO biological process

regulation of G protein-coupled receptor signaling pathway

Exact source: GO:0008277

Members (182):
a, Abhd6, Acp3, Ada, Adam17, Adcyap1, Adm, Adora1, Adrb1, Adrb2, Agrp, Agt, Aipl1, Alk, Apela, Apln, Aplnr, Aplp1, App, Arr3, Arrb1, Arrb2, Arrdc3, Atp2b4, Becn2,
Bicd1, C3, Calca, Camk2a, Camk2b, Cav2, Ccl5, Chga, Cntn2, Crhr2, Crtc3, Cry1, Dnm1, Dnm2, Drd2, Drd3, Dtnbp1, Dynlt1b, Ece1, Edn1, F2, Fgf8, Frmpd1, Gabrb3, Gas2l2,
Ghrl, Ghsr, Gipr, Git1, Git2, Gm45837, Gnai2, Gper1, Gpr158, Gpr182, Gpr27, Gprasp1, Gpsm1, Grk1, Grk2, Grk3, Grk4, Grk5, Grk6, Grm5, Grp, Gsk3a, Gucy2e, Hif1a, Homer2,
Inpp5a, Insl5, Itgb1, Itgb3, Kctd12, Kctd12b, Kctd16, Kctd8, Klk14, Klk5, Klk6, Lrrk2, Ly6g6e, Met, Mgll, Mgrn1, Mrap, Mrap2, Myh9, Necab2, Nos1, Nrxn1, Oprl1, Oprm1, Padi2,
Palm, Pdc, Pdcl, Pde10a, Pde3a, Pde4a, Pde4b, Pde4d, Pde5a, Pde6g, Pde6h, Phb1, Phf24, Pkd2, Plcb1, Pld2, Plek, Pomc, Ppp1r9b, Ppp3ca, Prkca, Prkcb, Prkd1, Prmt5, Ptgdr2,
Ptger3, Rack1, Ramp1, Ramp2, Ramp3, Rgs1, Rgs10, Rgs11, Rgs12, Rgs13, Rgs14, Rgs16, Rgs17, Rgs18, Rgs19, Rgs2, Rgs20, Rgs21, Rgs4, Rgs5, Rgs6, Rgs7, Rgs8, Rgs9, Rho,
Ric8a, Rln3, Rnf113a1, Rnf113a2, Robo1, Rock1, Rock2, Rpgrip1l, Rph3al, Sag, Serpine1, Sh2b3, Slc24a4, Slc39a14, Slit2, Slit3, Snca, Sstr4, Stmn1, Syp, Tmod2, Trem2, Tub, Tulp3, Ubqln2,
Ulk4, Usp20, Usp33, Vps35, Ywhab, Zdhhc3, Zdhhc7
